Relations of Homo sapiens PIK3CG in curated interaction databases, through Pathway Commons

PIK3CG interacts with APP (IntAct) [PMID 32814053]; ATG14 (DIP) [PMID 19050071]; BCR (IntAct/BioGRID) [PMID 7606002, 25241761]; BECN1 (IntAct/DIP/BioGRID) [PMID 19050071]; CD28 (HPRD) [PMID 9915850]; CD37 (IntAct) [PMID 22624718]; EPHA8 (BioGRID/HPRD) [PMID 11416136]; ERAS (BioGRID) [PMID 12774123]; GAB1 (BioGRID/HPRD) [PMID 8596638, 10871282, 11453982]; GABARAPL1 (IntAct/BioGRID) [PMID 20562859]; GRB2 (HPRD) [PMID 10386953]; GRK2 (BIND/HPRD) [PMID 12163475, 16094730]; GSN (HPRD) [PMID 11577104]; HRAS (BIND/IntAct/BioGRID/HPRD) [PMID 11136978]; IL6ST (HPRD) [PMID 10579793]; KIF20A (BioGRID) [PMID 31586073]; KIT (IntAct/BioGRID/HPRD) [PMID 7520444, 25241761]; KRAS (BioGRID/HPRD) [PMID 10542052]; LAT (BioGRID) [PMID 20723025]; LYN (BioGRID/HPRD) [PMID 7721825, 10318860]; NOTCH1 (HPRD) [PMID 14583609]; NPBWR2 (BioGRID) [PMID 20723025]; NPM1 (BioGRID) [PMID 17595318]; NRAS (BioGRID) [PMID 11136978]; PDE3B (IntAct) [PMID 21393242].
PIK3CG interacts with PDE4D (BIND) [PMID 10571082]; PECAM1 (BioGRID) [PMID 20723025]; PIK3C3 (DIP) [PMID 19050071]; PIK3CD (BioGRID) [PMID 9113989]; PIK3R1 (BioGRID) [PMID 17595318]; PIK3R4 (DIP) [PMID 19050071]; PIK3R5 (IntAct/BioGRID/HPRD) [PMID 12507995, 16476736, 25241761]; PIK3R6 (BioGRID) [PMID 16476736]; PML (BioGRID) [PMID 17595318]; PRKAA2 (IntAct/BioGRID) [PMID 20562859]; PRKCB (IntAct/DIP) [PMID 23824069]; PRMT7 (IntAct/BioGRID) [PMID 20562859]; PTPN11 (BioGRID/HPRD) [PMID 10386953, 20723025]; RARA (BioGRID) [PMID 17595318]; SEC14L2 (HPRD) [PMID 12757856]; SET (BioGRID) [PMID 21419339]; SMPD2 (HPRD) [PMID 11238738]; SYK (BioGRID) [PMID 7721825]; TP63 (DIP) [PMID 19050071]; TPM2 (BIND/HPRD) [PMID 16094730]; USP45 (IntAct/BioGRID) [PMID 19615732]; UTRN (IntAct/BioGRID) [PMID 20562859]; UVRAG (DIP) [PMID 19050071]; ZNF282 (IntAct/BioGRID) [PMID 21900206].
PIK3CG is in a complex with PIK3R5 (IntAct) [PMID 10358071, 14681455, 20379207, 24587488]; PIK3R6 (IntAct) [PMID 10358071, 14681455, 20379207, 24587488].